Organism: Homo sapiens
Source: MSigDB 2026.2.Hs, Human Phenotype Ontology

Members (37):
ARPC5, CARD10, CASP10, CCND1, CD247, CD40LG, COPZ1, DMRT2, FAS, FASLG, FLT3LG, GTF2H5, IKBKG, IL12A, IL12RB1, IL7R, IRF1, IRF5, ITPR3, MMEL1, MVK, NLRP1, OTULIN, PDCD1, PGM3,
POMP, POU2AF1, PSMB8, RASGRP1, SEC61A1, SPIB, STIM1, STING1, TNFSF15, TNPO3, TRAF3, WAS

Gene set: HP_INCREASED_CIRCULATING_IGA_CONCENTRATION
Increased circulating IgA concentration. An abnormally increased level of immunoglobulin A in blood. [https://orcid.org/0000-0002-0736-9199]
Exact source: HP:0003261
